GO term: single guanine insertion binding
Species: Rattus norvegicus
Database: Gene Ontology annotations
Description: Binding to a double-stranded DNA region containing a single guanine insertion or a deletion that results in an unpaired guanine.
Identifier: GO:0032142
Parent terms: is a single base insertion or deletion binding
Aspect: molecular function
Evidence codes: IEA electronic annotation; ISO sequence orthology

Genes annotated directly (3):
- Msh6 (mutS homolog 6): contributes to, IEA; ISO
- Msh2 (mutS homolog 2): contributes to, ISO
- Msh3 (mutS homolog 3): contributes to, ISO
